# TOR signaling (GO:0031929)

Organism: Caenorhabditis elegans
Source: WormEnrichr library GO Biological Process AutoRIF
Set type: genes linked to the term through PubMed papers that mention both

Genes (60):
dve-1, abu-15, aak-1, C23G10.1, pmk-1, cnnm-5, daf-15, sir-2.1, ife-1, nhr-80, hlh-30, unc-115, pkc-2, daf-18, sinh-1, clec-46, hyl-2, dbl-1, sgk-1, let-363, dgk-5, age-1, hif-1, rsks-1, mdl-1,
daf-12, pha-4, gst-4, nhr-62, rheb-1, rict-1, bec-1, elt-2, mrp-1, atfs-1, nog-1, eat-2, skat-1, mml-1, gsto-1, clec-71, gcn-2, aak-2, sod-2, nhr-23, mxl-2, daf-2, hpo-11, nhr-49, sma-2,
acdh-1, pqm-1, athp-2, plx-1, skn-1, daf-16, pept-1, nhx-2, hsp-16.2, lars-1
